Organism: Bos taurus
Source: Gene Ontology annotations
Aspect: cellular component
Evidence codes: IBA biological aspect of ancestor; IEA electronic annotation; ISS sequence or structural similarity

Genes annotated directly (3):
- SLC32A1 (solute carrier family 32 member 1): is active in, IBA | located in, IEA
- MME (membrane metalloendopeptidase): located in, ISS; IEA
- PIP4K2A (phosphatidylinositol-5-phosphate 4-kinase type 2 alpha): is active in, IEA

Genes annotated directly: located in, IEA (6):
- BSN (bassoon presynaptic cytomatrix protein)
- SYP (synaptophysin)
- MOB2 (MOB kinase activator 2)
- DLG4 (discs large MAGUK scaffold protein 4)
- FLRT1 (fibronectin leucine rich transmembrane protein 1)
- PTPN9 (protein tyrosine phosphatase non-receptor type 9)

Further genes annotated to more specific terms (49):
SCGN, TSPOAP1, KCNMA1, KCNA6, SLC1A1, NAPB, NTRK2, SLC18A3, LRRK2, PACSIN1, SNCB, CASR, PTPRN, PRKCB, SLC18A2, SNCG, NOS1, SLC6A3, NPFF, KCNA2, CPLX2, CPLX3, NAPA, GHRH, TPRG1L,
SLC8A2, UNC13C, BLOC1S6, KCNC3, PRSS12, SNCA, CALB2, CPLX4, AAK1, TANC1, SLC8A3, ACTB, ACTG1, ITSN1, CALM2, CALB1, KCNC1, SLC4A10, AP3D1, OPHN1, MPP4, NTS, TPBG, CPLX1

GO term: neuron projection terminus
The specialized, terminal region of a neuron projection such as an axon or a dendrite.
Identifier: GO:0044306
Synonyms: neuron projection terminal; neuron terminal specialization
Parent terms: is a cellular anatomical structure; part of neuron projection
Child terms with annotated genes: axon terminus (51)
